phospholipase C activator activity
Rattus norvegicus, Gene Ontology annotations

Binds to and increases the activity of the enzyme phospholipase C.

Identifier: GO:0160185
Parent terms: is a phospholipase activator activity
Aspect: molecular function
Evidence codes: IDA direct assay; ISO sequence orthology; ISS sequence or structural similarity

Genes annotated directly (4):
- Dlc1 (DLC1 Rho GTPase activating protein): enables, IDA PMID:7835339
- Hras (HRas proto-oncogene, GTPase): enables, ISO
- Pdgfra (platelet derived growth factor receptor alpha): enables, ISO
- Pdgfrb (platelet derived growth factor receptor beta): enables, ISS; ISO
